Organism: Danio rerio
Source: FishEnrichr library GO Molecular Function 2018
Set type: genes annotated to a Gene Ontology molecular function

Genes (13):
LOC100334356, slco1c1, slco1d1, slco1e1, slco1f1, slco1f2, slco1f4, slco2a1, slco2b1, slco3a1a, slco4a1, slco5a1a, slco5a1b

Gene list: sodium-independent organic anion transmembrane transporter activity (GO:0015347)
